# milk ejection reflex

Organism: Bos taurus
Source: Gene Ontology annotations
Aspect: biological process
Evidence codes: IEA electronic annotation; ISS sequence or structural similarity

A reflex that occurs in response to suckling, beginning with a nerve impulse from a receptor in the mammary gland and ending with the ejection of milk from the gland. Signaling never reaches a level of consciousness.

Genes annotated directly (1):
- OXTR (oxytocin receptor): involved in, ISS; IEA

Identifier: GO:0060156
Synonyms: milk ejection
Parent terms: is a body fluid secretion; is a secretion by tissue; is a reflex; part of lactation
